Nap1l4 (nucleosome assembly protein 1-like 4)
Mus musculus, RegNetwork

Targets (4):
Iqcb1, Map2k5, Nap1l2, Rpgrip1l
